mitochondria-associated endoplasmic reticulum membrane contact site
Aspergillus nidulans FGSC A4, Gene Ontology annotations

A zone of apposition between endoplasmic-reticulum and mitochondrial membranes, structured by bridging complexes. These contact sites are thought to facilitate inter-organelle calcium and phospholipid exchange.

Identifier: GO:0044233
Synonyms: endoplasmic reticulum-mitochondrion membrane contact site; ER-mitochondrion membrane contact site; mitochondria-associated ER membrane; mitochondria-associated membrane; mitochondria-endoplasmic reticulum (ER) contact
Parent terms: is a organelle membrane contact site
Child terms with annotated genes: ERMES complex (5)
Aspect: cellular component
Evidence codes: IEA electronic annotation

Genes annotated directly (3):
- ANIA_06530 (lysophospholipid acyltransferase): located in, IEA
- gem1 (ERMES complex Ca(2+)-binding regulatory GTPase GEM1): is active in, IEA
- sar1 (Arf family GTPase sarA): located in, IEA

Further genes annotated to more specific terms (4):
- mdmB (protein mdmB)
- mdm34
- mmm1 (ERMES complex subunit MMM1)
- mdm12 (ERMES complex subunit MDM12)
